mmu-miR-103
Mus musculus, miRecords validated targets

Validated targets (4):
- Cav1 (caveolin 1, caveolae protein): PMID 21654750
- Ccne1 (cyclin E1): PMID 20886090
- Cdk2 (cyclin dependent kinase 2): PMID 20886090
- Creb1 (cAMP responsive element binding protein 1): PMID 20886090
